Gene list: nuak1
Organism: Homo sapiens
Source: Harmonizome dataset GeneRIF Biological Term Annotations
Set type: biological term
Association: gene-biological term associations from literature-supported statements describing functions of genes
Measurement: association by literature curation
NUAK family, SNF1-like kinase, 1.  (NCBI Entrez Gene Database, 9891)

Genes (7):
MARK4 MIR211 NUAK1 PLK1 PPP1CC PPP1R12A USP9X
